Gene set: Proteinase inhibitor I29, cathepsin propeptide
Species: Homo sapiens
Database: Harmonizome dataset InterPro Predicted Protein Domain Annotations
Link: https://www.ebi.ac.uk/interpro/entry/IPR013201
Set type: protein domain
Association: protein-protein domain associations by sequence similarity to domain signatures
Measurement: association by computational motif search

Genes (7):
- CTSH (cathepsin H)
- CTSL (cathepsin L)
- CTSK (cathepsin K)
- CTSF (cathepsin F)
- CTSW (cathepsin W)
- CTSS (cathepsin S)
- CTSV (cathepsin V)
